HSPA14
Homo sapiens, miEAA, NPInter mature

microRNAs (8):
- hsa-miR-18a-3p
- hsa-miR-18b-5p
- hsa-miR-19b-1-5p
- hsa-miR-181b-3p
- hsa-miR-4735-5p
- hsa-miR-491-3p
- hsa-miR-100-5p
- hsa-miR-493-5p
